PMC9892899-Table 4.docx-4-AKT1 AKT1
Homo sapiens, Enrichr library Rummagene kinases

Study: PMC9892899
Set type: gene sets mined from supplementary tables of open-access papers
Resource: https://rummagene.com/

Genes (11):
- AXL (AXL receptor tyrosine kinase)
- CDK2 (cyclin dependent kinase 2)
- DDR2 (discoidin domain receptor tyrosine kinase 2)
- FGF19 (fibroblast growth factor 19)
- KIT (KIT proto-oncogene, receptor tyrosine kinase)
- MTOR (mechanistic target of rapamycin kinase)
- NOTCH3 (notch receptor 3)
- PIK3R1 (phosphoinositide-3-kinase regulatory subunit 1)
- RAD51C (RAD51 paralog C)
- SMARCA4 (SWI/SNF related BAF chromatin remodeling complex subunit ATPase 4)
- TSC2 (TSC complex subunit 2)
